# positive regulation of mammary stem cell proliferation

Organism: Mus musculus
Source: Gene Ontology annotations
Aspect: biological process
Evidence codes: IMP mutant phenotype

Any process that activates or increases the frequency, rate or extent of mammary stem cell proliferation.

Genes annotated directly (1):
- Lbh (limb-bud and heart): involved in, IMP PMID:25655704

Identifier: GO:2000103
Parent terms: is a positive regulation of cell population proliferation; is a positive regulation of developmental process; is a positive regulation of multicellular organismal process; is a regulation of mammary stem cell proliferation
Regulates: positively regulates mammary stem cell proliferation
